abnormality of the left ventricle
Homo sapiens, Harmonizome dataset GWASdb SNP-Phenotype Associations

An abnormality of the left ventricle of the heart. (Human Phenotype Ontology, HP_0001711)

Link: http://jjwanglab.org/gwasdb/gwasdb2/gwasdb2/go_trait/HP:0001711
Set type: phenotype
Association: gene-phenotype associations by manual GWAS curation
Measurement: genetic association by data aggregation from genome-wide association and other genetic association studies

Genes (91):
EXT1, MAML3, NCAM1, RYR1, NHERF2, LMNTD2, CERS6, PKD1L3, NTRK2, DYNC2H1, WWOX, HLA-B, ADAMTS14, CNKSR3, LDLRAD3, PAIP2B, DLC1, CD36, PRKCE, PIEZO1, ZNF204P, RBMS3, FMN2, ABL2, FBXL18,
SLC17A3, DYSF, EGFLAM, ZNF385D, CCN4, SCN11A, MORC1, NRG1, MTDH, MEST, SCD5, LAMA1, MARCHF1, AKAP6, TDP2, CLINT1, DNAJC7, SHISA9, ARMC2, NCAM2, APCDD1L, REXO4, CTNNA3, NRP1, KCNB2,
CALCR, SCARA3, SOX5, DPYD, EPB41L4A, SLC35F3, MCTP2, SEZ6L, LOC145845, BMERB1, NELL1, ROBO2, PPP6R1, XDH, CHN2, PPARD, ERBB4, PLCG2, CDHR5, MPZL1, LINC02873, SPATA17, LHFPL3, RASSF8, CDH18,
TMEM258, GLRX3, PSORS1C3, DCDC2, COL25A1, KCNIP4, FHIT, LIN7A, FADS2, MYLK, ZBTB16, TNFRSF1A, AXIN1, PDIA2, CD44, CSF1R
